Organism: Homo sapiens
Source: Harmonizome dataset HMDB Metabolites of Enzymes
Set type: metabolite
Association: protein-metabolite associations by manual literature curation
Measurement: association by literature curation

Genes (34):
APOA1, APOA4, APOA5, APOB, APOC3, APOE, CD36, CEL, CES1, CETP, CPT1A, CPT1B, CPT2, DGAT1, DGAT2, LIPA, LIPC, LIPE, LIPF, LIPG, LPL, MGLL, MOGAT1, MOGAT2, MOGAT3,
MTTP, P4HB, PLB1, PNLIP, PNLIPRP1, PNLIPRP2, PNPLA3, PNPLA4, SLC27A1

Gene set: TG(18:2(9Z,12Z)/22:6(4Z,7Z,10Z,13Z,16Z,19Z)/22:6(4Z,7Z,10Z,13Z,16Z,19Z))
Link: http://www.hmdb.ca/metabolites/HMDB52829
